Gene list: H3K4me1 HepG2 hg19
Species: Homo sapiens
Database: Enrichr library ENCODE Histone Modifications 2015
Set type: genes marked by a histone modification in a cell type, from ChIP-seq
Resource: http://genome.ucsc.edu/ENCODE/downloads.html

Genes (2000):
DUSP29, WNT10A, GTF2A2, KRT40, ACADL, DAND5, ULBP3, NUBP1, ZNF843, HSD11B2, LOC100287722, PRRG2, HAVCR2, GPR137, SUGT1P3, SC5D, LRGUK, LOC386758, OXA1L, MED27, LY96, HERC6, MEFV, SPATA41, NGRN,
EBAG9, FNDC11, MACROD2, ALDH5A1, CHRNG, KCNE2, PCP4L1, ANKRD37, CLTRN, CPA2, MUC7, SCGB3A1, EVC, MIR4683, VEGFD, CNKSR1, SUOX, ADGRF4, SUSD2, CD302, LDAF1, GEMIN5, TMEM74, IQCK, PI3,
RANBP2, CARD6, BICRA, SLC35A4, MGST3, MIA-RAB4B, TMEM100, GUCA2B, ECHDC2, C19orf53, DDRGK1, SLC2A3, BCO2, SV2B, MAGEH1, LOC157273, MIR449B, MPI, CYP17A1, WDR13, BRWD1-AS1, PGRMC2, LINC03042, TMEM178A, BRF2,
PGS1, ABHD10, ADAM22, FGD4, CCDC28B, AGMO, KNG1, CHCHD5, TACC2, TMEM222, EGLN1, SLC35E3, FERMT1, TESMIN, C1orf198, RNF180, PHYKPL, SLPI, PSD, EBNA1BP2, MIR4270, DMAC2L, SNAP23, APOBEC3H, TNNT1,
POM121C, SACK1H, SMTNL2, REEP1, RPRM, LOC100302640, LOC100507300, NMI, CXCL8, GUSBP11, BEX2, NR4A1, SMIM9, LOC729609, PNKP, FOLR1, P2RY6, KCNE4, TMEM216, CPLX2, EPOR, NECAP2, SLC35G2, TNFSF13B, CFAP300,
MYBPC3, CFAP96, GSR, GPATCH1, GEM, A1BG, PLAAT4, RPS7, MIR16-2, MIR3191, SPTSSB, TRIM5, MIR4780, GPBAR1, RDH13, MOSPD2, CIMAP1C, ZNF488, SYBU, PRORP, TSPO2, NOP10, PRH2, GALNT6, CDK12,
ZBTB8A, ABHD17A, SENP8, SLC39A8, ZKSCAN5, PIP5K1C, MIR4323, CSRNP3, TUBGCP2, CCDC83, RAB3B, MIR4733, CENPQ, ATP5MF, NEK5, SDS, LOC149837, ERCC1, RAD23A, TXNDC2, LRRC10B, LOC641518, HAO1, UMODL1, LINC00954,
HMGB3P1, TREH, ZNF619, MIR208B, DNAJC15, IFFO1, LOC100130386, TMPRSS5, SCARNA9L, MEGF10, GIMAP2, AGL, FAM50A, LOC100506013, ZNF624, GIT2, SNORD88C, ABCG4, ZNF575, SNORD38A, ETFBKMT, SNORD87, LOC100505478, ALPK1, B3GALT2,
CCDC47, PTPN6, DTX3, STXBP3, HPCAL4, PCDHB2, FLACC1, CCN1, SETD6, TNFRSF17, NR2C1, NTNG1, SNORD36B, SCRT2, TRIP13, LOC100507066, UBASH3A, CNN1, RGS9BP, STAT5A, ICAM2, MLKL, AACS, NEIL1, RPS10,
MRC2, DIO3OS, HM13, SSTR3, TNFRSF14, MST1P2, OTOP1, CACNB3, STPG1, PTCH2, CYP11A1, FBXL21P, FAT4, NFATC4, MCCC2, HCST, INTS2, SNORD82, TMUB1, DHTKD1, HOTTIP, IQCB1, KAT2A, SNORA68, MIR4637,
SLC7A8, ARSH, WFDC2, MIR551A, CCDC146, GRK6, RAB29, DOCK8-AS1, FAAH2, CCR10, ACOT11, GIPC3, NENF, TACR1, COL4A4, HERC5, RBM17, CTSA, CCDC68, FMN1, CCDC106, LOC100507584, GULP1, PNLIPRP2, ACCS,
MIR4309, DTD2, EZH1, ATP10D, GPN3, GIPR, DNAH6, OTOS, SNORA71B, CALHM2, TSGA10IP, HYMAI, CRISPLD2, PEAK3, THAP7, PERM1, CHRNE, ZBBX, ABLIM1, KLHL10, CNTN5, USHBP1, NDST3, IMMT, TBC1D30,
RNF152, RBM6, SNORD58C, BEST4, UBE2D2, ATOH7, RARG, CHRNB2, C16orf86, ABCA6, THOP1, HSD3B1, CYP2U1, FCER2, ALG5, CENPM, TAC3, NACA, PAQR5, ELOVL4, P2RX4, TBC1D13, TRMO, MSS51, SLC6A13,
SLC5A10, FAM177B, DDN, BIN3, RAD21L1, SNRNP70, SNORA81, UGT1A3, NPDC1, LINC00471, UGT3A2, PNPLA2, ANKRD34B, RBP7, OSR2, FAM110A, LMOD1, ITGAL, EPS8L1, THBS3, RTEL1, TLR3, LOC644961, C10orf95, ECSCR,
IKZF4, GRAMD1C, FOXH1, DPH2, WWC1, ASIC1, SMCR5, EIF4G1, LOC150568, FCMR, DMRT2, IRF2BPL, SETMAR, NRG4, ABCD2, GFPT2, AKR1C3, NSFL1C, PRXL2C, GPX8, CHRDL1, ADAMTS17, PICALM, KCTD8, LOC100130992,
DBIL5P, CFHR5, PPM1L, SRL, RTL8C, MST1, BCRP3, LOC100287792, PYROXD2, SYT12, STARD8, PGPEP1L, MIR4708, HSD17B13, ZNF707, LOC653566, C22orf46P, ZMYND15, NLRP14, TMED6, LOC728084, TMEM154, RPP25, CDCA3, PGLYRP2,
DRICH1, TBX21, UNC5B, CCN6, THSD1, LOC100289178, SMTN, HNF4A, OPA1, CACFD1, OIP5-AS1, ATP6V0A4, GPSM1, BAG4, PCDH17, APOL2, ARPIN-AP3S2, TTC29, RCAN2, TAS1R3, LRRC70, BAZ1B, CFAP58, THNSL1, MRAP2,
FAM216A, DHX40, PLPP7, NEBL, CIBAR1, TUBA1A, TAGLN3, IL6, TUBA1B, COL8A1, SOCS2, SHH, DPEP1, MTX3, TCEAL9, SLC47A1, CCR1, KRT39, CACNA2D4, CDKN2A, DNMT3A, ATAD2, MICU1, CACNA1C, TASP1,
MTNR1A, DENND6A, SYPL2, TSPAN6, MST1R, SLC22A10, ENPP2, SEMA6C, ARFGAP3, ADH4, CHEK1, PSMD8, PRSS36, WWTR1, GLI3, CCDC110, MARK2P9, ALKBH7, ANKRD18B, TIMM50, COL21A1, RAD54L2, TFF3, CDR2L, LRRC15,
ABCA2, CD24, TLR1, RABGAP1, BAG2, PLPPR4, ANK2, CYB561D1, PPM1F, TCAM1P, ACP3, LINC00685, SUMF1, PLAGL2, SLC4A8, LINC01588, ZNF804A, DLX5, RUNX2, TTLL11, SIDT1, CHKA, MRPL42, DET1, SMS,
MIR1248, DKKL1, TRA2A, NRN1, ATMIN, INPP5J, STPG2, FAM151A, PTPRD, GMNC, ADGRB3, PRSS35, LOC646498, HAR1B, LOC100128361, HNRNPA1P10, C1QL4, SNORD103B, MIR628, CES4A, SLC22A4, TRIM9, NLRP3, SAYSD1, SPN,
MESP1, LIPT1, MIR3165, VESTAR, DKFZP434A062, SMC5, ATG16L2, MIR300, STYK1, HABP2, MIR4790, HSF2, SIRT7, MT1DP, SAG, PMS2, ATP5F1A, AQP7, MMP19, C8A, NRTN, CPED1, PKHD1, KTI12, ZAN,
CPS1-IT1, CLDN9, VSIR, SNORD79, LOC100653515, POMC, HAGHL, ZNF343, CEP170B, NKAIN3, ETFRF1, MIR130B, EMILIN3, CIMIP2C, C14orf132, EGF, SDAD1, PRR16, SCAMP4, MAP2K6, CDIPT, KCNN3, ERGIC3, MAMSTR, CFAP92,
PDK4, MPP2, OBP2A, NHSL2, MRGBP, CERT1, HEMK2, KIAA0513, BHLHE41, MORN4, OGDHL, IER3IP1, NICOL1, COX5A, MIR575, COL14A1, LRFN3, EYA1, PRDX1, RRP12, PDS5A, SNORD4B, LOC285375, HNRNPA1, KRTCAP2,
TOM1, GADD45G, VWDE, LINC00469, MIEF1, TMEM145, ATP6V0A1, DDX3Y, CFAP73, SNX8, ATP4B, SNORD59B, CHST13, NAAA, HAL, MIR15B, SAMD9, CELA3A, CDC25B, MYOF, TMEM156, PPA2, DKK4, LRRCC1, SLC68A1,
UGGT2, AKAP8L, GRM8, LINC00482, SLC25A48, TIMM21, CIBAR1-DT, ITGA5, GLRB, MAT2B, FOLH1B, CITED1, RSPH1, SLC67A1-AS, TBCEL, ACSM5, FRMD5, RNASEH2B, LOXL1, RABIF, GSX2, CDCP2, ZIC5, KLC2, ARTN,
ANO7, UQCC1, FLT3, LOC284023, CIMIP2B, NOP2, SLC23A3, LOC149134, SLC61A1, PLEKHD1, PDGFB, COXFA4L3, LCK, C3orf70, DNAJC12, HMSD, LOC344595, FAM47E-STBD1, LRRC31, MYDGF, TMEM98, BRK1, FIGNL1, ST3GAL5, MAP3K13,
LOC339807, EFHC2, GRXCR2, KLB, B4GALNT2, IL3RA, ANXA2P2, ALX1, EGR3, RENBP, FANCL, CATIP, PPAT, IPO7, H2AC11, CFAP53, MCAT, RNF145, CFAP299, MIR378D2, RBM45, INTS6L, EPDR1, GJC1, CH25H,
ZNF678, LOC100506895, SERPING1, ENPEP, CDC50B, FMO4, OR6C1, KCP, CAMKK2, ZFYVE28, PCDH20, ZNF542P, TM4SF19-DYNLT2B, OTOAP1, SHROOM4, MFF, MPV17, SAMD12-AS1, VPS35L, ATF5, ACMSD, PEPD, MB, UBR3, CCDC63,
LINC00597, DGKH, ANKRD45, CNR2, LOC100507299, CRABP2, FBXL22, TFF2, DDX42, NKAIN1, RFX8, MIR190B, SAMD11, LINC02880, LOC100130148, SNORA56, TBC1D32, ODAPH, UBXN4, ODAD2, MFGE8, RHOV, AKR1C8, RGR, LOC100270804,
SMC1B, NHLRC1, MIR30C1, TLE3, MIR197, MIR4437, TSPAN12, PAK6-AS1, MAPKAPK3, ATP5MF-PTCD1, CEMP1, HMBS, LOC340544, NGLY1, ADGRG3, TRPM6, RADX, LOC100128946, LINC00254, SYTL1, C10orf90, IKBKE, ARPC3, IYD, ARMC3,
ATG14, PHKG1, FGFBP2, KIF3A, SP8, LOC728723, MEP1A, RPS10-NUDT3, MGAT5, ZNF280A, ELOVL3, LOC100506068, MNS1, DNAI7, SCGB1D2, PUM2, CNRIP1, METTL5, MADCAM1, H2BC12, CTTNBP2NL, TMCO1, MIR196A2, RARB, FAM167A,
PRAME, SCRN1, TMEM144, CLCNKB, MATN2, SLC34A2, SKIDA1, ZNF468, SLC2A5, H2BC11, ACTA1, NLE1, FAM184B, ZNF518A, LRRC4C, LOC100132146, TPSG1, TBC1D12, SLC30A5, LMO1, MTCH2, INSRR, NIM1K, BANK1, MIR3944,
CD8A, SPATA12, CATSPERZ, S100A9, OAZ2, UMPS, CLNS1A, LPAL2, KLHL13, C4orf51, SAE1, AGBL5, CROT, KCNS1, STK3, LINC02913, MEGF11, NR4A3, DNAJB13, PTCH1, ENPP6, KIF26B, GPR4, CXorf58, LOC100216001,
LIN37, CIMAP3, BIRC5, E2F4, RSAD2, GINS3, RPL3L, FXN, TP53I3, MAN2A2, NABP2, MC1R, ADGRA1, MCHR1, L3MBTL3, IFIT3, ADAT3, MIR4779, IFITM3, RAI2, PRRT4, SLC7A7, SNORD70, LOC100288974, CDKN3,
RPS27, CPNE8, PTGER1, IRF8, USP44, LOC285626, TTC23L, MCOLN1, PPIE, CADM2, VWA3A, MIR550A1, LITATS1, S1PR1, LMNB2, LRRK2, CFHR4, FAM124A, UBA7, RAP2C, QPRT, USP19, POLE2, PEX11G, TMEM35A,
RPL13P5, LAIR1, SNORA28, PKD2L1, RPS6KL1, CSTPP1, LSM1, KCNK6, LOC100271722, CDHR3, KLKB1, EPHA3, ATP6V0E1, NPY6RP, FAM181B, ZNF763, MIR3648-1, CD244, MLH3, DPY19L2P2, EML3, GRM2, KLK6, HILPDA, TIPE2,
BCL2A1, MYD88, METTL14, PRLR, INSM2, IL4I1, NUP37, CCDC87, SEMA5B, SELENOH, TLR10, CXorf65, CALCRL, SRP19, AHNAK2, HPX, DHDH, LOC284648, ESS2, NANOS2, SSR4P1, ZACN, BAIAP2L2, EFEMP2, LOC100506939,
LOC100505702, OXT, PCSK1N, VDAC3, AKR1A1, GALNT18, GTPBP3, ACOT4, MYZAP, SLC22A20P, LONRF3, PAPSS2, GPRC5B, LOC255411, MYO7B, CSTA, CCDC141, MREG, MFSD2A, CCDC198, GGT6, DUSP19, IHO1, VGLL2, MIR4256,
SLFNL1, PROS1, SRPK3, SCN3B, TMEM101, TRPM4, APEX2, CYP7A1, USP4, SNORD44, ESYT3, EIF4E1B, PIGH, TRMT2B, SPINK2, TAS1R1, STING1, CABYR, MRPS10, PMPCA, DUOXA2, GUCA2A, SMIM5, SNORD72, SCG3,
LINC03124, ELAPOR1, DLX4, IKBKG, PACRG, GOT2, NIN, PNMA8A, DBNDD2, MIR449A, SNORD22, WDR45, TTLL10, KRTAP5-8, GATA1, IGSF1, LOC643723, LOC100505583, LETM2, ARHGAP4, MXD3, TNFSF10, GAD1, FAM81A, TRA2B,
METTL22, SCUBE3, TPPP3, UHMK1, MIR153-1, NMU, IL27RA, PANK4, CYP39A1, KCNJ2, CDKN1A, MIR4308, HPGD, SIL1, ZMYND12, RHOJ, MOXD1, PPP1R42, MMACHC, AQP7P1, ELMO2, ANKRD24, DPY19L2P3, MLF1, MCMDC2,
STRA8, FUNDC2, GUSB, TM4SF19, KCNT2, SLC22A12, MIA, MIR3609, TEX14, CYP3A7, BIRC7, LYPD6B, HOXC9, MAPT, RND1, SAMD13, PDE6C, ZNHIT3, MAP7, SNORA51, POLI, MRGPRX4, KANK4, ENTREP1, LOC100134868,
MIR569, ASB16, LOC100506585, MIR190A, SNTA1, MCC, WIPI1, ANXA2R, MIR1258, CRYBA2, LOC284080, ZNF214, MICAL2, ACER3, DRC12, EDAR, AGAP2, NAE1, L2HGDH, RNF128, TTC39A, ACTR8, HDX, TRIM67, HOXA13,
JDP2, C1orf54, RPS3, RAB27B, MIR376A1, SPAG4, SNORD37, PC, SLC29A2, WT1, TRNAU1AP, TMC4, CDC42, KRTAP10-7, MIR629, SELL, STK32A, SNAPC4, ENTR1, SLC39A5, MIR3148, REXO2, MTG1, PAIP1, TAS2R30,
LOC100128338, RASSF6, SELENOV, HECA, ATXN7L3, PRPSAP2, BNC2, TES, EMILIN2, LOC100131733, LOC100288428, ZNF280B, FUNDC2P2, MIR631, SLC17A8, SCAND1, RILPL2, ACOXL, ZNF630, TTYH1, L3MBTL1, RGS7BP, MIR200C, CCDC86, EGFL7,
TMEM143, ATG5, ZNF628, LOC647323, SULT2B1, TMEM109, PLEKHS1, TBKBP1, GGT5, RBM47, ERLN, ERAP2, GTF3A, LOC284215, RASSF9, MR1, BARD1, AGBL2, MIR4727, PRF1, RHCG, APOD, MT1G, RLBP1, NTSR2,
ZNF391, NUP62, MIR454, EIF2B3, LOC100505715, ZNF550, FGD3, SHD, CUEDC2, COIL, SPOCK3, IVD, APOBR, ZNF354A, ZNF300, HOXB7, ROM1, IKZF3, UGT2B11, CARD14, MIR1323, COL4A3, BAK1, NR1I3, MKS1,
INHBC, APBB1IP, XDH, SNORA67, CCDC181, ALDH3A1, SERPINC1, COLGALT2, CCDC71, IGFLR1, GUCY2C, SPDEF, PLEKHG7, SLEAR, CENPW, DYNC2H1, LOC100128398, ITLN2, SLC25A35, AMIGO1, MAP2K7, AP3B2, TM4SF5, CARMIL2, FHL2,
NOLC1, FAM131A, TRPV3, MRAS, LOC727677, CCDC78, CALHM4, CD83, HERC1, UPK3B, EDC4, TMEM25, FHOD1, LINC02716, PAEP, SCNN1G, ASNSD1, SNORA37, EID1, CDK2AP2, DPYSL2, PCDHB12, OSBPL1A, EFCAB10, MMUT,
ADH1B, PCGF6, ZNF331, DNAJC11, SEC31B, ERVFRD-1, HEXB, APOO, FAM86C1P, TUBA8, CXCR3, RGS9, H4C9, IL2RG, SRRD, GBA3, ELK4, CAMKV, COMMD7, OTUB1, CCN3, RP9P, LOC643923, RASGEF1B, HES7,
ACHE, ADAMTS13, AMTN, SBNO2, SNORD71, MT1A, TMEM102, SSTR1, SLC3A1, FUT2, GCC2, ADAMTS3, CRISPLD1, RFPL2, IFT172, SNCB, SYTL5, LCMT2, SYT2, TNIP2, CD52, SPACA9, CUL5, LOC285965, KLHDC7A,
OR7E156P, PIGO, DPM3, PLG, KLF11, HAUS1, SNORD58B, MIR676, CLDN24, NCKAP5, SHOX2, LDLRAP1, RIF1, ABCG1, TP53TG1, URAD, LOC100507588, LOC285484, LOC100129931, PTPN13, ZNF514, SNORA41, MMP16, MIR1227, LRP10,
ST6GALNAC3, BBS5, PDP2, OXSM, GMFG, SCARA5, FBXO28, PLAUR, EREG, CCN5, ZNF204P, MYADML2, TANGO6, RPP14, FGF11, COCH, RORB, MT1B, KNTC1, TMOD1, PMPCB, GTF3C3, EAF2, USE1, ANTXR2,
THOC2, PLA2G4C, FCRLA, IL12A, MROH7-TTC4, LRRC2, ECM2, SOX14, NME2, ANKRD18DP, FYB2, CA7, ZBED3, RIPPLY2, MIR150, AGR2, AKAP12, PKP3, GAA, GPR19, CLEC2B, NHLRC3, GLOD5, FLJ43390, STAC,
MAPK13, ARL4A, VWA2, GDF5, CYBRD1, ZSWIM2, RGS3, PIR, FDX2, PSCA, LRRC26, BUB1B, LOC400891, COMP, METTL2B, IL15RA, ENKUR, KCND1, SAMD5, EFHB, POT1, LOC100128288, BRME1, IFNGR2, IL23A,
TCEAL1, CDKN2B-AS1, JAM2, FAM222B, RNF144B, LOC100128682, CYP4A11, NYX, FAM171B, FJX1, PA2G4P4, SEH1L, CLN5, LOC388553, MIR659, SLC6A11, ARX, HSD52, BFSP1, CECR3, ADGRD2, ICA1, IMPA1, THUMPD1, FZD8,
RGS2, ATP6V1B2, PGAM2, TNFAIP8L2-SCNM1, MGC15885, CTRC, SHC4, RIPOR2, MIR4797, TMIGD2, C1QTNF4, MIR3675, DNMT1, CCDC39, NRROS, USP27X, NSG1, CFD, COL19A1, FLJ21408, ZNF136, TRIM54, MIR4500HG, BEX3, ARSJ,
INPP5E, APBB3, COL2A1, ZNF138, TBC1D15, FBXO40, CXCL3, CDC16, COQ2, MROH7, LOC100616668, ANKRD55, HMCN1, MAP1LC3B2, FANK1, LOC729020, TMEM248, MAPRE3, MIR3926-2, LRRC37A5P, RANBP3L, PRLH, NRAD1, CMTM3, CRYAA,
AGAP2-AS1, YWHAEP7, TRIM21, LOC100132781, PLAGL1, LMTK3, PFKFB3, RBPJL, LRFN2, VNN1, LCE1E, SPATA45, C5AR2, LOC648691, GATB, LOC100505681, PRMT6, SHMT2, MIR3190, CXCR4, LBX2, MYSM1, URGCP, APOBEC1, SNORA70,
PACS1, ADAMTS19, PROCA1, DENND1C, AIMP2, AAAS, RUBCNL, DAO, ADAM33, C5orf24, DUOX2, CD82, CSNK2A2, GBP1, MIR3196, SLC25A18, TSSC4, IFITM5, SLC22A17, STOX2, MIR4505, FAM169BP, LPAR5, SLC23A2, CLRN3,
ARL8B, BOC, MIR4795, TMEM92, MSX2P1, MIR4646, LINC00862, SCRN2, FAS-AS1, RPA2, XPO4, DACH1, SPEF2, MIR578, LHX8, DUSP13B, PAM, GINS2, LOC100287482, ZNF283, MUS81, HSPB6, MBD1, MGC72080, EZR,
SP140, IRAG2, SCAMP3, KRTAP10-2, NPFFR1, ZNF236, NIBAN3, SEC23A, HSD17B6, LOC100505483, UTS2, MIR759, CYP7B1, LURAP1L, MIR550B1, LOC338739, CES1P1, NAT1, SPATA21, SPTB, NOS2, PUS10, SLC35C1, RELT, NLRC3,
GLIDR, C12orf56, SNORD99, AP2B1, SCARNA16, ADIPOQ, STXBP5L, LAYN, TLN2, PHOSPHO1, MIR30D, FAM241A, NLRP12, ANKS4B, CYP2D6, RALYL, TPRKB, SNRNP27, IMMP2L, SPATA4, GREM2, SEMA3E, RASSF2, TGOLN2, VSIG1,
DNA2, OASL, POLK, FER1L4, ERP27, BTNL8, KRT222, GNPDA2, ST18, MIR22, ADI1, GUCY1A2, BMPER, IL12RB1, ACY3, CAPN8, SPOP, GARIN5B, MORC3, CEACAM20, KPTN, SEM1, LOC100506178, GBP2, DOK7,
CDHR5, MIR3198-1, GBA1, CDKL1, CLUL1, GLIPR1, LHFPL1, EXD1, PCDH9, PROX2, ACOT2, LYL1, EXOSC8, LOC100287846, RCN1, GDNF, SRGN, PSME3, GPLD1, SNUPN, ASCC1, DDX60, LOC285547, TRIM14, SNORD78,
LOC286002, WNT6, BLOC1S5, RPF1, SLC46A1, CTRB1, MIR301B, UGT2B15, SRSF8, AMMECR1, EIF3M, TFR2, TLE4, TEKT1, ZAP70, MIR4488, C15orf40, SACS, SMPDL3B, MYRF, SNORD42A, SNORA23, PLA2G3, CAV3, ZNF783,
WNT10B, TUBG2, ANGPTL2, FGFBP3, HOATZ, CDH10, DPT, LHFPL7, AMBRA1, DUSP12, TSSK6, EIF2AK1, PDE4DIP, GPC4, VNN3P, RAET1K, FLJ35024, NPLOC4, ARPIN, ADGB, RBAK-RBAKDN, DEPTOR, BOLA1, AKR1B10, RIBC2,
CAPS2, SLC25A20, ZNF688, TMEM161A, DKK1, EVPLL, LINC00921, DYNLRB2, HTR7P1, LYPLAL1, PCDHB6, CCL28, MKRN1, TYROBP, PRG4, LYNX1, ECH1, RNF126P1, IGSF9, GAPVD1, PEX2, LTV1, VAT1L, SNORA69, SMYD3,
CTHRC1, CARMIL1, UMOD, LRCH3, DNALI1, TOR3A, CFAP126, RNF14, LBX1-AS1, SNORD32A, SLC2A12, NPR1, TMEM128, LOC91149, MMEL1, PTAFR, BICDL3P, ABHD12B, SPACA4, HSD17B3, LOC644145, GPC2, LRP8, GLIS3, SULT1C4,
ZNF117, SNORD45B, NR5A2, GCM2, PTK6, GH2, FHIP1A, KCNN4, PILRA, RDH11, CHIA, MYH16, MYO1C, ZNF30, MIR3176, MIR573, DZIP1, PPFIBP2, CCS, HCAR2, IFI35, NELFCD, C1QTNF2, CACNB4, NHP2,
LINC00426, DMAC1, SNRPG, SPP1, S100B, CPA6, BHLHA15, CC2D2A, GPR68, OMA1, IGFALS, EPHB1, HSD11B1L, SLC20A1, PPCS, EFCAB9, ACSM2A, PLEKHN1, ABR, LINC01555, TLL1, ERICH4, KHDRBS2, RAD51C, CUBN,
AGPAT4, MIR146B, LEFTY2, KCNH6, C22orf15, TXNDC15, TMED9, NUP210, SLC39A10, GCNT7, CISH, PODNL1, ATP2B4, HKDC1, TMEM213, KIAA0930, DNAJB8-AS1, RNF138, HHAT, EPN3, PAIP2B, LINC01565, AIFM1, SLC44A2, PRCD,
KATNA1, TOGARAM2, SNED1, VSTM2A, SLC25A5-AS1, MFAP1, LOC100506688, BAX, CHRNA6, SYNGR4, SNORD58A, CHGB, PIPOX, ITPR3, AQP9, PRODH2, VHL, TTC27, UTP14A, RNF125, PASK, ENDOG, LOC283104, PABIR2, FER,
ARB2BP, KLRF2, ROBO4, CYP26B1, IFITM10, HCCAT5, FBXO15, BSND, SLC8A2, MIR208A, SV2A, BFAR, MIEN1, C7, SULF2, CNR1, FIS1, HCAR3, MIR4322, KRT19, DLX1, TRIQK, CKM, TRIM2, LOC144481,
MIR3975, FETUB, PSMA4, HPS4, ZDHHC11, DNAJB2, HAMP, LOC348761, RNF182, PDE12, SRI, ATP8B3, NPL, SULT1B1, MTMR9LP, SNAI3, TNPO2, ZNF570, TRAM1L1, CFAP276, VWA5A, GFI1B, LINC00324, FAM151B, NOX1,
PRKAG2, TRIM32, PSPC1, RTEL1-TNFRSF6B, LRRC71, FUCA2, C2CD4D, SPATA3, ZCCHC12, LOC100505795, DLG2, RAB3C, CYP4F22, WT1-AS, ALPI, MIR1-2, MIOX, ARHGAP20, GALR3, CXXC4, IL34, GLT8D2, ZBTB48, LINC00208, METTL13,
HTRA3, TAF1C, DEFB1, RASGRP1, GLYAT, EDA2R, ESRP1, MLXIPL, RAB8B, CC2D1A, ZNF501, PLAAT2, SRXN1, NME9, KCNH1, TPBG, CKAP2L, ADAMTS1, GLYATL1, TSPEAR, P2RX6, GLRX2, PCTP, GCOM1, FRMPD1,
TMEM231, MAN2B2, NUTM1, BLOC1S5-TXNDC5, ATL1, LYPLA2, GAMT, GRN, EPSTI1, HBQ1, STAG3, FAM13A, MOB2, SPATC1L, ZNF549, RIIAD1, LYVE1, IFRD1, HECW2, IFT140, RBAK, PTPN3, LOC100506085, EPCAM, PHF11,
TMEM63C, COG2, PLK1, BCORL1, LINC00102, RAD9B, PSMB8, MECOM, GNG7, EMP1, IGF2-AS, LOC100130238, FGFR1, GPRC5A, AQP10, MCTS1, HSD17B14, TBC1D10C, ATP2B1, LRRC8E, SCARB2, DNLZ, LOC100289509, CHMP4A, RAB19
